Organism: Homo sapiens
Source: Enrichr library Rare Diseases GeneRIF Gene Lists
Set type: genes associated with a disease
Resource: https://www.ncbi.nlm.nih.gov/gene/about-generif

Genes (70):
- AGER (advanced glycosylation end-product specific receptor)
- BAK1 (BCL2 antagonist/killer 1)
- BCL2 (BCL2 apoptosis regulator)
- C5 (complement C5)
- CCL2 (C-C motif chemokine ligand 2)
- CCL21 (C-C motif chemokine ligand 21)
- CCR5 (C-C motif chemokine receptor 5)
- CD177 (CD177 molecule)
- CD226 (CD226 molecule)
- CD40 (CD40 molecule)
- CDK6 (cyclin dependent kinase 6)
- CHGA (chromogranin A)
- CLEC16A (C-type lectin domain containing 16A)
- CTLA4 (cytotoxic T-lymphocyte associated protein 4)
- CX3CL1 (C-X3-C motif chemokine ligand 1)
- CYP27B1 (cytochrome P450 family 27 subfamily B member 1)
- ERBB3 (erb-b2 receptor tyrosine kinase 3)
- FN1 (fibronectin 1)
- HLA-C (major histocompatibility complex, class I, C)
- HLA-DQB1 (major histocompatibility complex, class II, DQ beta 1)
- HLA-DRB1 (major histocompatibility complex, class II, DR beta 1)
- HMGB1 (high mobility group box 1)
- HNRNPA2B1 (heterogeneous nuclear ribonucleoprotein A2/B1)
- ICAM1 (intercellular adhesion molecule 1)
- IFIH1 (interferon induced with helicase C domain 1)
- IL10 (interleukin 10)
- IL2 (interleukin 2)
- IL21 (interleukin 21)
- IL2RB (interleukin 2 receptor subunit beta)
- IL32 (interleukin 32)
- IL33 (interleukin 33)
- IL6 (interleukin 6)
- IRF5 (interferon regulatory factor 5)
- ITPR3 (inositol 1,4,5-trisphosphate receptor type 3)
- KIF5A (kinesin family member 5A)
- KIR2DL2 (killer cell immunoglobulin like receptor, two Ig domains and long cytoplasmic tail 2)
- KIR2DL3 (killer cell immunoglobulin like receptor, two Ig domains and long cytoplasmic tail 3)
- KIR2DS1 (killer cell immunoglobulin like receptor, two Ig domains and short cytoplasmic tail 1)
- KIR2DS2 (killer cell immunoglobulin like receptor, two Ig domains and short cytoplasmic tail 2)
- KIR2DS3 (killer cell immunoglobulin like receptor, two Ig domains and short cytoplasmic tail 3)
- KIR3DS1 (killer cell immunoglobulin like receptor, three Ig domains and short cytoplasmic tail 1)
- KLF12 (KLF transcription factor 12)
- LILRA2 (leukocyte immunoglobulin like receptor A2)
- MAPK1 (mitogen-activated protein kinase 1)
- MEFV (MEFV innate immunity regulator, pyrin)
- MIF (macrophage migration inhibitory factor)
- MMEL1 (membrane metalloendopeptidase like 1)
- NFKB2 (nuclear factor kappa B subunit 2)
- PLSCR1 (phospholipid scramblase 1)
- PRKCQ (protein kinase C theta)
- PRTN3 (proteinase 3)
- PTPN2 (protein tyrosine phosphatase non-receptor type 2)
- PTPN22 (protein tyrosine phosphatase non-receptor type 22)
- S100A12 (S100 calcium binding protein A12)
- S100A8 (S100 calcium binding protein A8)
- S100A9 (S100 calcium binding protein A9)
- SCGB1A1 (secretoglobin family 1A member 1)
- SH2B3 (SH2B adaptor protein 3)
- SPP1 (secreted phosphoprotein 1)
- SSB (small RNA binding exonuclease protection factor La)
- STAT4 (signal transducer and activator of transcription 4)
- TFPI2 (tissue factor pathway inhibitor 2)
- TGFB1 (transforming growth factor beta 1)
- TNF (tumor necrosis factor)
- TNFAIP3 (TNF alpha induced protein 3)
- TNFSF13B (TNF superfamily member 13b)
- TRAF1 (TNF receptor associated factor 1)
- TRAF5 (TNF receptor associated factor 5)
- TYROBP (transmembrane immune signaling adaptor TYROBP)
- VIM (vimentin)

Gene list: Rheumatoid vasculitis
